microRNA set: Slc40a1
Species: Mus musculus
Database: miEAA, miRTarBase mature

microRNAs (1):
- mmu-miR-124-3p
